Organism: Homo sapiens
Source: Enrichr library Rummagene signatures
Set type: gene sets mined from supplementary tables of open-access papers
Resource: https://rummagene.com/

Labelled up (10):
- STC1 (stanniocalcin 1)
- EED (embryonic ectoderm development)
- ENO1 (enolase 1)
- GBE1 (1,4-alpha-glucan branching enzyme 1)
- DDIT4 (DNA damage inducible transcript 4)
- ERO1A (endoplasmic reticulum oxidoreductase 1 alpha)
- SRSF6 (serine and arginine rich splicing factor 6)
- RNF5 (ring finger protein 5)
- LDHA (lactate dehydrogenase A)
- PGK1 (phosphoglycerate kinase 1)

Set: PMC5955399-oncotarget-09-23274-s006.xlsx-cluster 1 up-HIF1 Transcription Factor Binding Site P 3 1E-3
Study: PMC5955399
